# brexanolone metabolic process

Organism: Rattus norvegicus
Source: Gene Ontology annotations
Aspect: biological process
Evidence codes: ISO sequence orthology; ISS sequence or structural similarity

The chemical reactions and pathways by which living organisms transform brexanolone.

Genes annotated directly (1):
- Hsd17b10 (hydroxysteroid (17-beta) dehydrogenase 10): involved in, ISS; ISO

Further genes annotated to more specific terms (1):
- Hsd17b6 (hydroxysteroid (17-beta) dehydrogenase 6)

Identifier: GO:0062173
Synonyms: allopregnanolone metabolic process; allopregnanolone metabolism; allotetrahydroprogesterone metabolic process; allotetrahydroprogesterone metabolism; brexanolone metabolism
Parent terms: is a steroid metabolic process; is a ketone metabolic process
Child terms with annotated genes: brexanolone catabolic process (1)
